# CLODRONATE DISODIUM

Organism: Homo sapiens
Source: DSigDB
Evidence: PubChem bioassay activity

Targets (1):
- KMT2A (lysine methyltransferase 2A): Potency 35.4813 uM
